10-formyltetrahydrofolate biosynthetic process
Bos taurus, Gene Ontology annotations

The chemical reactions and pathways resulting in the formation of 10-formyltetrahydrofolate, the formylated derivative of tetrahydrofolate.

Identifier: GO:0009257
Synonyms: 10-formyl-THF biosynthesis; 10-formyl-THF biosynthetic process; 10-formyltetrahydrofolate anabolism; 10-formyltetrahydrofolate biosynthesis; 10-formyltetrahydrofolate formation; 10-formyltetrahydrofolate synthesis
Parent terms: is a 10-formyltetrahydrofolate metabolic process; is a dicarboxylic acid biosynthetic process; is a tetrahydrofolate biosynthetic process
Aspect: biological process
Evidence codes: IBA biological aspect of ancestor; IEA electronic annotation

Genes annotated directly (1):
- MTHFD1L (methylenetetrahydrofolate dehydrogenase (NADP+ dependent) 1 like): involved in, IEA; IBA
